lethality during fetal growth through weaning, complete penetrance
Mus musculus, Mouse Genome Informatics, Mammalian Phenotype annotations of single-gene genotypes

death of all organisms of a given genotype in a population between the completion of organogenesis and weaning age (Mus: E14 to approximately 3 weeks of age)

Identifier: MP:0011111
Synonyms: complete lethality during fetal growth through weaning; complete lethality during foetal growth through weaning; lethality during foetal growth through weaning, complete penetrance
Parent terms: is a lethality during fetal growth through weaning; is a preweaning lethality, complete penetrance
Child terms with annotated genes: postnatal lethality, complete penetrance (465); perinatal lethality, complete penetrance (762); lethality throughout fetal growth and development, complete penetrance (270)
Further genes annotated only to more specific terms: 1324

Genes whose perturbation gives this phenotype (18):
- Carnmt1 (carnosine N-methyltransferase 1): Carnmt1<em1Yshk>/Carnmt1<em1Yshk> PMID:37612136; Carnmt1<em2Yshk>/Carnmt1<em2Yshk> PMID:37612136
- Casc3 (exon junction complex subunit): Casc3<Gt(RRU345)Byg>/Casc3<Gt(RRU345)Byg> PMID:27780844
- Cdk5rap3 (CDK5 regulatory subunit associated protein 3): Cdk5rap3<tm1b(EUCOMM)Hmgu>/Cdk5rap3<tm1b(EUCOMM)Hmgu> PMID:30635284
- Dhfr (dihydrofolate reductase): Dhfr<orana>/Dhfr<orana> PMID:26830229
- Dnase2a (deoxyribonuclease II alpha): Dnase2a<tm1Osa>/Dnase2a<tm1Osa> PMID:11375492
- Egln1 (egl-9 family hypoxia-inducible factor 1): Egln1<tm1.1Kael>/Egln1<tm1.1Kael> PMID:18096761
- Elmo2 (engulfment and cell motility 2): Elmo2<tm1a(EUCOMM)Hmgu>/Elmo2<tm1a(EUCOMM)Hmgu> PMID:36400788
- Elp2 (elongator acetyltransferase complex subunit 2): Elp2<em2Bjw>/Elp2<em3Bjw> PMID:33976153
- Gins3 (GINS complex subunit 3): Gins3<em1Pcamp>/Gins3<em1Pcamp> PMID:35603789
- Gnai2 (G protein subunit alpha i2): Gnai2<tm1Lbi>/Gnai2<tm1Lbi> PMID:7663509
- Grhl3 (grainyhead like transcription factor 3): Grhl3<tm2.1Jane>/Grhl3<tm2.1Jane> PMID:20654612; Grhl3<tm1Jane>/Grhl3<tm2.1Jane> PMID:20654612
- Il6st (interleukin 6 signal transducer): Il6st<tm1.1Wme>/Il6st<tm1.1Wme> PMID:9815272
- Kdm1a (lysine (K)-specific demethylase 1A): Kdm1a<tm1.2Rsd>/Kdm1a<tm1.2Rsd> PMID:21357675; Kdm1a<tm1.1Tche>/Kdm1a<tm1.1Tche> PMID:23637775
- Prkci (protein kinase C, iota): Prkci<tm2.1(Prkcz)Ltg>/Prkci<tm2.1(Prkcz)Ltg> PMID:23690951
- Ranbp1 (RAN binding protein 1): Ranbp1<Gt(S17-6E1)1.1Sor>/Ranbp1<Gt(S17-6E1)1.1Sor> PMID:25452572
- Rdh10 (retinol dehydrogenase 10 (all-trans)): Rdh10<tm1.1Ics>/Rdh10<tm1.1Ics> PMID:21930923; Rdh10<tm2Ics>/Rdh10<tm2Ics> PMID:21930923
- Samd1 (sterile alpha motif domain containing 1): Samd1<tm1Pfi>/Samd1<tm1Pfi> PMID:36810619
- Ybx1 (Y box protein 1): Ybx1<tm1Ley>/Ybx1<tm1Ley> PMID:16954378
